aorta morphogenesis (GO:0035909)
Rattus norvegicus, miEAA, GO Annotations indirect mature

microRNAs (1):
rno-miR-652-3p
